# Impulsive Behavior

Organism: Homo sapiens
Source: Enrichr library DisGeNET
Set type: genes associated with a disease
Resource: https://www.disgenet.org

Genes (19):
- AFF2 (ALF transcription elongation factor 2)
- AMT (aminomethyltransferase)
- C19orf12 (chromosome 19 open reading frame 12)
- CEP152 (centrosomal protein 152)
- CREBBP (CREB binding lysine acetyltransferase)
- DNMT1 (DNA methyltransferase 1)
- EP300 (EP300 lysine acetyltransferase)
- FUZ (fuzzy planar cell polarity protein)
- GCSH (glycine cleavage system protein H)
- GLDC (glycine decarboxylase)
- HIVEP2 (HIVEP zinc finger 2)
- KNL1 (kinetochore scaffold 1)
- LMO3 (LIM domain only 3)
- PLA2G6 (phospholipase A2 group VI)
- SLC6A3 (solute carrier family 6 member 3)
- SLC6A4 (solute carrier family 6 member 4)
- TMEM240 (transmembrane protein 240)
- VANGL1 (VANGL planar cell polarity protein 1)
- WDR62 (WD repeat domain 62)
